# absent ultimobranchial body

Organism: Mus musculus (genes given as human orthologs)
Source: Harmonizome dataset MPO Gene-Phenotype Associations
Set type: phenotype
Association: gene-phenotype associations from phenotyping studies of knockout mice
Measurement: association by various assays depending on phenotype

absence of the outpocketing of the caudal-most branchial pouch of the embryo (interpreted as a fifth pouch in human or as the ventral component of the fourth pouch in mouse) that fuses with the thyroid diverticulum, ultimately giving rise to calcitonin-producing parafollicular cells (aka C-cells) which function in calcium homeostasis; in most mammals, these parafollicular cells fully disperse with the endodermally derived follicular cells of the thyroid by birth (Mammalian Phenotype Ontology, MP_0004914)

Genes (3):
PAX3 PAX9 TBX1

Link: http://www.informatics.jax.org/searches/Phat.cgi?id=MP:0004914
